# donor selection

Organism: Schizosaccharomyces pombe
Source: Gene Ontology annotations
Aspect: biological process
Evidence codes: EXP inferred from experiment; IDA direct assay; IMP mutant phenotype

The process that determines which donor locus a cell uses, in preference to another, in mating type switching.

Genes annotated directly (9):
- cbp1 (ARS-binding protein Cbp1): involved in, IMP PMID:18354497; IDA PMID:29852001
- swi2 (DNA recombination mediator Swi2): involved in, IDA PMID:29852001; IDA PMID:36951094
- swi6 (heterochromatin (HP1) family chromodomain protein Swi6): involved in, IDA PMID:29852001
- set1 (histone H3-K4 methyltransferase Set1): involved in, EXP PMID:35908934
- pof3 (F-box protein Pof3): involved in, IDA PMID:29852001
- rhp6 (ubiquitin-conjugating enzyme E2 2): involved in, IMP PMID:35908934
- shf1 (histone H2B-K119 ubiquitin ligase complex (HULC) subunit Shf1): involved in, EXP PMID:35908934
- brl2 (histone H2B-K119 ubiquitin ligase complex (HULC) subunit, ubiquitin-protein ligase E3 Brl2): involved in, IDA PMID:29852001; IMP PMID:35908934
- brl1 (histone H2B-K119 ubiquitin ligase complex (HULC) subunit, ubiquitin-protein ligase E3 Brl1): involved in, IMP PMID:35908934

Identifier: GO:0007535
Parent terms: is a developmental process involved in reproduction; is a cellular developmental process; part of mating type switching
